Organism: Rattus norvegicus
Source: Gene Ontology annotations
Aspect: biological process
Evidence codes: IEA electronic annotation; IEP expression pattern; ISO sequence orthology; ISS sequence or structural similarity

Genes annotated directly (4):
- Lyn (LYN proto-oncogene, Src family tyrosine kinase): involved in, IEP PMID:10330413
- Pip4p1 (phosphatidylinositol-4,5-bisphosphate 4-phosphatase 1): involved in, ISS; IEA; ISO
- Insig2 (insulin induced gene 2): acts upstream of or within, ISO
- Insig1 (insulin induced gene 1): acts upstream of or within, ISO

Further genes annotated to more specific terms (11):
- Arhgef10l (Rho guanine nucleotide exchange factor 10 like)
- Armc5 (armadillo repeat containing 5)
- Eif2a (eukaryotic translation initiation factor 2A)
- Eif2ak3 (eukaryotic translation initiation factor 2 alpha kinase 3)
- Erlin1 (ER lipid raft associated 1)
- Erlin2 (ER lipid raft associated 2)
- LOC120102490 (insulin-induced gene 1 protein-like)
- Npc1l1 (NPC1 like intracellular cholesterol transporter 1)
- Scap (SREBF chaperone)
- Srebf1 (sterol regulatory element binding transcription factor 1)
- Srebf2 (sterol regulatory element binding transcription factor 2)

GO term: response to sterol depletion
Any process that results in a change in state or activity of a cell or an organism (in terms of movement, secretion, enzyme production, gene expression, etc.) as a result of a stimulus indicating deprivation of sterols. Sterols are a group of steroids characterized by the presence of one or more hydroxyl groups and a hydrocarbon side-chain in the molecule.
Identifier: GO:0006991
Synonyms: sterol depletion response
Parent terms: is a response to stress
Child terms with annotated genes: cellular response to sterol depletion (13)
